Organism: Homo sapiens
Source: Enrichr library Orphanet Augmented 2021
Set type: genes associated with a disease
Resource: http://www.orphadata.org/

Genes (108):
- AFF4 (ALF transcription elongation factor 4)
- AHI1 (Abelson helper integration site 1)
- AKAP9 (A-kinase anchoring protein 9)
- ALMS1 (ALMS1 centrosome and basal body associated protein)
- ANKRD17 (ankyrin repeat domain 17)
- ANKRD26 (ankyrin repeat domain 26)
- ANKRD36 (ankyrin repeat domain 36)
- ANKRD36B (ankyrin repeat domain 36B)
- ANKRD36C (ankyrin repeat domain 36C)
- ASH1L (ASH1 like histone lysine methyltransferase)
- BCLAF1 (BCL2 associated transcription factor 1)
- BDP1 (BDP1 general transcription factor IIIB subunit)
- BMS1P1 (BMS1 pseudogene 1)
- BPTF (bromodomain PHD finger transcription factor)
- BTAF1 (B-TFIID TATA-box binding protein associated factor 1)
- CCDC14 (coiled-coil domain containing 14)
- CCDC171 (coiled-coil domain containing 171)
- CCDC66 (coiled-coil domain containing 66)
- CCP110 (centriolar coiled-coil protein 110)
- CEP126 (centrosomal protein 126)
- CEP164 (centrosomal protein 164)
- CEP290 (centrosomal protein 290)
- CEP295 (centrosomal protein 295)
- CEP350 (centrosomal protein 350)
- CEP83 (centrosomal protein 83)
- CEP97 (centrosomal protein 97)
- CHD6 (chromodomain helicase DNA binding protein 6)
- CHD9 (chromodomain helicase DNA binding protein 9)
- CPLANE1 (ciliogenesis and planar polarity effector complex subunit 1)
- CSPP1 (centrosome and spindle pole associated protein 1)
- DYNC2H1 (dynein cytoplasmic 2 heavy chain 1)
- DZIP3 (DAZ interacting zinc finger protein 3)
- EFHC1 (EF-hand domain containing 1)
- ERCC6L2 (ERCC excision repair 6 like 2)
- FAM227A (family with sequence similarity 227 member A)
- GIGYF2 (GRB10 interacting GYF protein 2)
- GOLGB1 (golgin B1)
- HACE1 (HECT domain and ankyrin repeat containing E3 ubiquitin protein ligase 1)
- HECTD1 (HECT domain E3 ubiquitin protein ligase 1)
- IFT172 (intraflagellar transport 172)
- IFT54 (intraflagellar transport 54)
- IFT80 (intraflagellar transport 80)
- IFT81 (intraflagellar transport 81)
- INTU (inturned planar cell polarity protein)
- INVS (inversin)
- IQCB1 (IQ motif containing B1)
- KIAA0753 (KIAA0753)
- KIF27 (kinesin family member 27)
- KMT2A (lysine methyltransferase 2A)
- KRIT1 (KRIT1 ankyrin repeat containing)
- KTN1 (kinectin 1)
- MACF1 (microtubule actin crosslinking factor 1)
- MDN1 (midasin AAA ATPase 1)
- MON2 (MON2 regulator of endosome-to-Golgi trafficking)
- MTR (5-methyltetrahydrofolate-homocysteine methyltransferase)
- MYO9A (myosin IXA)
- NEK1 (NIMA related kinase 1)
- NKTR (natural killer cell triggering receptor)
- NPHP1 (nephrocystin 1)
- NPHP3 (nephrocystin 3)
- NPHP4 (nephrocystin 4)
- ODF2L (outer dense fiber of sperm tails 2 like)
- PARGP1 (PARG pseudogene 1)
- PCM1 (pericentriolar material 1)
- PCNX4 (pecanex 4)
- PEX1 (peroxisomal biogenesis factor 1)
- PHF3 (PHD finger protein 3)
- PHIP (PHIP subunit of CUL4-Ring ligase complex)
- PIBF1 (progesterone immunomodulatory binding factor 1)
- PRP4K (pre-mRNA processing factor kinase PRP4K)
- PRRC2C (proline rich coiled-coil 2C)
- RANBP2 (RAN binding protein 2)
- RBM25 (RNA binding motif protein 25)
- RBM26 (RNA binding motif protein 26)
- REV1 (REV1 DNA directed polymerase)
- REV3L (REV3 like, DNA directed polymerase zeta catalytic subunit)
- RPGRIP1L (RPGRIP1 like)
- RUFY2 (RUN and FYVE domain containing 2)
- SDCCAG8 (SHH signaling and ciliogenesis regulator SDCCAG8)
- SHPRH (SNF2 histone linker PHD RING helicase)
- SKIC3 (SKI3 subunit of superkiller complex)
- SMC5 (structural maintenance of chromosomes 5)
- SMG1 (SMG1 nonsense mediated mRNA decay associated PI3K related kinase)
- SPICE1 (spindle and centriole associated protein 1)
- SREK1 (splicing regulatory glutamic acid and lysine rich protein 1)
- SRSF11 (serine and arginine rich splicing factor 11)
- TAF1 (TATA-box binding protein associated factor 1)
- TAOK1 (TAO kinase 1)
- TBC1D32 (TBC1 domain family member 32)
- TMEM67 (transmembrane protein 67)
- TNRC6A (trinucleotide repeat containing adaptor 6A)
- TOGARAM1 (TOG array regulator of axonemal microtubules 1)
- TP53BP1 (tumor protein p53 binding protein 1)
- TPR (translocated promoter region, nuclear basket protein)
- TRIP11 (thyroid hormone receptor interactor 11)
- TTBK2 (tau tubulin kinase 2)
- TTC21B (tetratricopeptide repeat domain 21B)
- TTC3 (tetratricopeptide repeat domain 3)
- U2SURP (U2 snRNP associated SURP domain containing)
- UBN2 (ubinuclein 2)
- UBR5 (ubiquitin protein ligase E3 component n-recognin 5)
- USP34 (ubiquitin specific peptidase 34)
- WDR19 (WD repeat domain 19)
- WDR27 (WD repeat domain 27)
- ZC3H14 (zinc finger CCCH-type containing 14)
- ZMYM4 (zinc finger MYM-type containing 4)
- ZNF621 (zinc finger protein 621)
- ZNF638 (zinc finger protein 638)

Gene set: Senior-Loken syndrome ORPHA:3156
